# mmp24

Organism: Homo sapiens
Source: Harmonizome dataset GeneRIF Biological Term Annotations
Set type: biological term
Association: gene-biological term associations from literature-supported statements describing functions of genes
Measurement: association by literature curation

matrix metallopeptidase 24 (membrane-inserted). Proteins of the matrix metalloproteinase (MMP) family are involved in the breakdown of extracellular matrix in normal physiological processes, such as embryonic development, reproduction, and tissue remodeling, as well as in disease processes, such as arthritis and metastasis. Most MMP's are secreted as inactive proproteins which are activated when cleaved by extracellular proteinases. However, the protein encoded by this gene is a member of the membrane-type MMP (MT-MMP) subfamily; each member of this subfamily contains a potential transmembrane domain suggesting that these proteins are expressed at the cell surface rather than secreted. This protein activates MMP2 by cleavage. The gene has previously been referred to as MMP25 but has been renamed MMP24. [provided by RefSeq, Jul 2008] (NCBI Entrez Gene Database, 10893)

Genes (3):
- MMP2 (matrix metallopeptidase 2)
- MMP24 (matrix metallopeptidase 24)
- MMP25 (matrix metallopeptidase 25)
